# RNA polymerase II transcription pathway

Organism: Rattus norvegicus
Source: Rat Genome Database Pathway Ontology annotations
Evidence codes: ISO sequence orthology

The series of events governing the synthesis of protein-coding messenger RNA (mRNA) precursors and of transcripts of many classes of non-coding genes.

Genes annotated directly (54):
- Med19 (mediator complex subunit 19): ISO PMID:24088064
- Med12 (mediator complex subunit 12): ISO PMID:24088064
- Polr2c (RNA polymerase II subunit C): ISO PMID:22960599
- Polr2f (RNA polymerase II, I and III subunit F): ISO PMID:22960599
- Cdk12 (cyclin-dependent kinase 12): ISO PMID:22622228; ISO PMID:23837720
- Polr2h (RNA polymerase II, I and III subunit H): ISO PMID:22960599
- Med8 (mediator complex subunit 8): ISO PMID:24088064
- Med12l (mediator complex subunit 12L): ISO PMID:24088064
- Med14 (mediator complex subunit 14): ISO PMID:24088064
- Cdk7 (cyclin-dependent kinase 7): ISO PMID:22622228; ISO PMID:23837720
- Ccnc (cyclin C): ISO PMID:24088064
- Med6 (mediator complex subunit 6): ISO PMID:24088064
- Polr2l (RNA polymerase II, I and III subunit L): ISO PMID:22960599
- Med17 (mediator complex subunit 17): ISO PMID:24088064
- Cdk8 (cyclin-dependent kinase 8): ISO PMID:22622228; ISO PMID:23837720; ISO PMID:24088064
- Med26 (mediator complex subunit 26): ISO PMID:24088064
- Med15 (mediator complex subunit 15): ISO PMID:24088064
- Polr2i (RNA polymerase II subunit I): ISO PMID:22960599
- Med1 (mediator complex subunit 1): ISO PMID:24088064
- Med28 (mediator complex subunit 28): ISO PMID:24088064
- Med29 (mediator complex subunit 29): ISO PMID:24088064
- Med11 (mediator complex subunit 11): ISO PMID:24088064
- Med7 (mediator complex subunit 7): ISO PMID:24088064
- Cdk9 (cyclin-dependent kinase 9): ISO PMID:22622228; ISO PMID:23837720
- Polr2e (RNA polymerase II, I and III subunit E): ISO PMID:22960599
- Ctdsp1 (CTD small phosphatase 1): ISO PMID:22622228; ISO PMID:23837720
- Med27 (mediator complex subunit 27): ISO PMID:24088064
- Med22 (mediator complex subunit 22): ISO PMID:24088064
- Med4 (mediator complex subunit 4): ISO PMID:24088064
- Med13 (mediator complex subunit 13): ISO PMID:24088064
- Polr2a (RNA polymerase II subunit A): ISO PMID:22960599
- Med21 (mediator complex subunit 21): ISO PMID:24088064
- Polr2k (RNA polymerase II, I and III subunit K): ISO PMID:22960599
- Med25 (mediator complex subunit 25): ISO PMID:24088064
- Med18 (mediator complex subunit 18): ISO PMID:24088064
- Rpap2 (RNA polymerase II associated protein 2): ISO PMID:22622228; ISO PMID:23837720
- Med10 (mediator complex subunit 10): ISO PMID:24088064
- Ssu72 (SSU72 homolog, RNA polymerase II CTD phosphatase): ISO PMID:22622228; ISO PMID:23837720
- Med20 (mediator complex subunit 20): ISO PMID:24088064
- Cdc14b (cell division cycle 14B): ISO PMID:22622228; ISO PMID:23837720
- Med16 (mediator complex subunit 16): ISO PMID:24088064
- Med9 (mediator complex subunit 9): ISO PMID:24088064
- Med23 (mediator complex subunit 23): ISO PMID:24088064
- Cdk19 (cyclin-dependent kinase 19): ISO PMID:24088064
- Med31 (mediator complex subunit 31): ISO PMID:24088064
- Ctdp1 (CTD phosphatase subunit 1): ISO PMID:22622228; ISO PMID:23837720
- Polr2b (RNA polymerase II subunit B): ISO PMID:22960599
- Polr2d (RNA polymerase II subunit D): ISO PMID:22960599
- Polr2g (RNA polymerase II subunit G): ISO PMID:22960599
- Med30 (mediator complex subunit 30): ISO PMID:24088064
- Med13l (mediator complex subunit 13L): ISO PMID:24088064
- Cdc14a (cell division cycle 14A): ISO PMID:22622228; ISO PMID:23837720
- Polr2j (RNA polymerase II subunit J): ISO PMID:22960599
- Med24 (mediator complex subunit 24): ISO PMID:24088064

Further genes annotated to more specific terms (264):
Gtf2h4, Taf10, Phf5a, Snrpd2, Tra2b, Fip1l1, Tada3, Rngtt, Aar2, Thoc2, Dhx38, Rbm25l1, Leo1, Ppig, Crnkl1, Bud31, Ncbp2, Ptbp2, Hnrnpab, Tbp, Srsf12, Ddx39b, Rnmt, Smndc1, Papolb,
Hspa1b, Taf9, Yeats2, Gtf2e1, Sf3b4, Hnrnpd, Ppih, Srsf10, Cpsf4, Papolg, Prpf4, Thoc1, Prpf6, Lsm6, Gtf2f2, Xrn2, Dxo, Dr1, Taf6, Aff4, Prpf19, Bcas2, U2af2, Hcfc2, Sympk,
Lsm3, Kat2b, Lsm5, Xab2, Rnps1, Dhx15, Atxn7, Ppil2, Prpf38b, Gtf2h3, Wdr5, Cpsf7, Cstf2, Srsf5, Mbip, Syncrip, Hnrnpa0, Pnn, Tial1, Supt7l, Tada2a, Nelfb, Taf6l, Puf60, Srsf4,
Taf5, Aff1, Dhx16, Nelfcd, Snrnp70, Hnrnpl, Hnrnpa1, Eaf1, Eny2, Snrpa, Kat2a, Ddx42, Sf3b3, Rbm25, Snrnp40, Ccdc12, Sgf29, Pcf11, Ctnnbl1, Dhx8, Hnrnpc, Snrnp200, Tcerg1, Lsm7, Sart3,
Gtf2b, Slu7, Taf1, Clp1, Taf2, Ell2, Hnrnpu, Eaf2, Ccnh, Ell, Tcea2, Pole3, Snrpa1, Ccnt1, Cpsf1, Mllt1, Ell3, Ddx23, Cstf3, Ppie, Kat14, Snrpe, Thoc3, Ppil3, Eif4a3,
Magohb, Skic8, Taf3, Taf8, Supt4h1, Sf3a1, Pqbp1, Taf5l1, Cstf2t, Gtf2h5, Gtf2f1, Snu13l1, Ddx46, Cdc40, Zzz3, Usp39, Supt16h, Ddx5, Taf13, Hspa1l, Gtf2h1, Supt3h, Sart1, Sf3a3, Sf3b6,
Prpf38a, Snrpf, Rbmxl1, Ccnk, Gtf2h2, Acin1, Sf1, Supt5h, Cpsf6, Sf3b1, Taf12, Ercc2, Taf15, Ppil1, Tcea1, Srsf3, Hspa8, Ramac, Tcea3, Ccnt2, Syf2, Snrpb2, Prpf31, Tra2a, Alyref,
Nelfe, Wdr33, Lsm4, Hspa1a, Pigz, Aqr, Hnrnph1, Cherp, Mllt3, Nudt21, U2surp, Gtf2e2, Srsf9, Mnat1, Srrm1, Isy1, Cpsf2, Srsf6, Cdc5l, Snrpc, Qki, Papola, Srsf2, Mbnl1, Sf3a2,
Atxn7l3, Gtf2a1, Pabpn1, Srrm4, Prpf8, Hnrnpm, Trrap, Rbm8a, Prpf18, Hnrnpa2b1, Hnrnph3, Plrg1, Hnrnpa3, Rbm17, Srrm2, Prpf3, Tada2b, Lsm2, Snu13, Supt20h, Srsf1, Cdc73, Paf1, Snrpg, Rbmx,
Zmat2, Cwc15, Magoh, Snrpb, Ssrp1, Lsm8, Hspa2, Srsf11, Pcbp1, Prpf40a, Snrpd1, Rbm22, Gtf2a2, Sf3b2, Ercc5, Ctr9, Usp22, Ptbp1, Ncbp1, Snrnp27, Snw1, U2af1, Nelfa, Hnrnpk, Txnl4a,
Cstf1, Taf11, Srsf7, Taf4, Sf3b5, Cpsf3, Hnrnpr, Eftud2, Taf7, Tada1, Wbp11, Rtf1, Snrpd3, Ercc3

Identifier: PW:0000127
Parent terms: is a eukaryotic RNA polymerase transcription pathway
Child terms with annotated genes: RNA polymerase II transcription initiation pathway (58); RNA polymerase II transcription elongation pathway (35); RNA polymerase II transcription termination pathway (18); mRNA maturation pathway (178); lncRNA maturation pathway (152)
